# abnormal somatic sensory system morphology

Organism: Mus musculus (genes given as human orthologs)
Source: Harmonizome dataset MPO Gene-Phenotype Associations
Set type: phenotype
Association: gene-phenotype associations from phenotyping studies of knockout mice
Measurement: association by various assays depending on phenotype

any structural anomaly of the neural tissue involved in the transmission of sensory signals (Mammalian Phenotype Ontology, MP_0000959)

Genes (503):
ABCA4 ABCD2 ACAN ACTG1 ADCY3 ADGRV1 ADRB2 AGTPBP1 AHI1 AIFM1 AIPL1 ALCAM ALDH1A2 ALG10 AP3D1 APOE ARL3 ARL6 ARSA ARTN ASCL1 ASIC3 ATF2 ATF5 ATOH1
ATOH7 ATP1B2 ATP2B2 ATP8A2 ATP8B1 ATXN7 B3GNT2 BACE1 BARHL1 BARHL2 BAX BBS1 BBS12 BBS2 BBS4 BCAR3 BCL2 BCL2L11 BDNF BHLHE22 BHLHE23 BMP4 BMPR1B BSN C1QTNF5
CABP4 CACNA1D CACNA1F CACNA1S CACNB3 CACNG2 CALCB CAMK2A CASP2 CASP3 CCDC66 CCKAR CCL13 CCR2 CD86 CDH23 CDKN1B CDKN2A CDKN2D CELSR1 CEP290 CFH CHD7 CHL1 CHM
CHRD CHRNA10 CHRNA9 CITED2 CLCN2 CLCN3 CLCN7 CLDN11 CLDN14 CLDN9 CLIC5 CLN3 CLN8 CLRN1 CNGA2 CNGA3 CNGB1 CNGB3 CNTN2 COL11A1 COL4A1 CRB1 CRKL CROCC CRX
CTSD CYP26A1 CYS1 DAB1 DCC DCHS1 DISP1 DLL1 DLL3 DLX5 DNAJC5 DOCK3 DSCAM DSCAML1 DST DVL3 E2F1 EBF2 EBF3 EDNRB EFNA2 EFNA5 EFNB2 EGFLAM EGFR
EGLN3 EGR2 EGR3 ELMOD1 ELOVL4 EMX2 EPHA5 EPHB1 EPHB2 EPS8 EPS8L2 ERBB2 ERBB3 ERBB4 ERC2 ERCC8 ESPN ESR2 ETV1 ETV4 ETV5 EYA1 FASLG FAT3 FAT4
FBXO2 FBXO45 FEZF1 FEZF2 FFAR3 FGF10 FGF20 FGF3 FGFR1 FGFR3 FKBP8 FOLR1 FOS FOXC1 FOXN4 FRZB FSCN2 FST FZD4 GABBR1 GABRA5 GABRB2 GABRB3 GAL GALR2
GAP43 GARS1 GATA3 GBX1 GBX2 GDF11 GDF15 GDNF GFI1 GFRA1 GFRA2 GFRA3 GJA10 GJB6 GLRB GNAT1 GNAT2 GNB3 GNG2 GNGT1 GNPTAB GPR143 GPX1 GRID1 GRK1
GRXCR1 GSDME GSX2 GUCA1A GUCY1A1 GUCY2D H2BC11 HES1 HES5 HESX1 HEYL HIPK2 HMX2 HMX3 HOXA1 HOXA2 HOXB1 HOXB13 HOXB2 HOXB8 HOXD1 HPN HR HRK HS2ST1
IDUA IFT27 IGF1 IGF1R IRX5 IRX6 ISL1 ISLR2 ITGA8 JAG1 JAG2 KCNJ10 KCNMA1 KCNQ1 KCNQ4 KIF5C KIFAP3 KIRREL3 KIT KLF7 KMT2A L1CAM LAMA2 LAMB2 LAMC3
LCA5 LDLR LFNG LGALS1 LGR4 LHFPL5 LIFR LMO7 LMX1A LMX1B LOC102723475 LOXHD1 LPCAT1 LRAT LRP5 LRP6 LRTOMT MAN2B1 MAP3K12 MARVELD2 MCOLN3 MECOM MEGF10 MEGF11 MERTK
MESP2 MFRP MFSD8 MIR96 MITF MKKS MKS1 MPP4 MPV17 MSGN1 MSRB3 MT-ND6 MYCN MYH10 MYO15A MYO3A MYO6 MYO7A NAGLU NDN NDP NEFH NEUROD1 NEUROG1 NEUROG2
NFKB1 NGF NGFR NMNAT2 NOG NOTCH1 NOTO NPC1 NPHP4 NPPC NPR2 NPY1R NPY2R NR2E1 NR2E3 NR2F1 NRARP NRG1 NRL NRP1 NRP2 NRTN NTF3 NTF4 NTRK1
NTRK2 NTRK3 NUMB NXNL1 NXNL2 OAT OLIG2 OPA1 OPA3 OPN1SW OPN4 OR10A2 OR10A4 OR10A5 OR8A1 OSM OTOF OTX2 PANK2 PANX1 PAX2 PAX3 PAX8 PCDH15 PDCD1
PDE6A PDE6B PDE6C PDE6G PDPK1 PDZD7 PEX1 PFDN5 PHEX PHOX2A PHOX2B PIKFYVE PLXNA2 PLXNA4 PMP22 POLG POMGNT1 POU4F1 POU4F2 POU4F3 PROM1 PROX1 PRPH PRPH2 PRSS56
PSAP PSEN1 PTF1A PTK7 PTPN13 PTPRF PTPRQ PXDN RAB23 RB1 RBP1 RBP3 RD3 RDH10 RDH12 RDH13 RDX RELN RET RGN RHO RLBP1 ROM1 ROR2 RORA
RORB RP1 RP1L1 RPE65 RPGR RPGRIP1 RPL24 RS1 RUNX3 S1PR2 SAG SALL3 SAXO6 SCARB2 SCRIB SCUBE1 SDHD SEC24B SEMA3A SEMA4A SEMA6A SERPINF1 SH2D3C SHC1 SHC2
SIRT1 SIX1 SLC12A2 SLC12A6 SLC12A7 SLC17A8 SLC19A2 SLC1A1 SLC1A3 SLC26A4 SLC26A5 SLC4A3 SLC4A7 SLC6A6 SLC9A1 SLITRK6 SMOC1 SOD1 SORT1 SOSTDC1 SOX10 SOX2 SPRY2 SRRM4 SSTR1
SSTR2 STRA6 STRC SUN1 SYNE4 SYNJ2 TBR1 TBX1 TBX18 TCOF1 TECTA TENM2 TENM3 TFAP2A TGFB2 THRA THRB TLR4 TMC1 TMIE TMPRSS3 TP73 TRAF4 TRIM2 TRIOBP
TRPC2 TSHR TTC8 TUB TULP1 TULP3 TYR UCHL1 UCHL3 UCN UNCX USH1C USH1G USH2A VAC14 VANGL1 VANGL2 VAX1 VAX2 VCL VLDLR VPS54 VSX1 WDPCP WHRN
ZEB1 ZIC2 ZIC5

Link: http://www.informatics.jax.org/searches/Phat.cgi?id=MP:0000959
